GO term: quinolinate catabolic process
Species: Gallus gallus
Database: Gene Ontology annotations
Description: The chemical reactions and pathways resulting in the breakdown of quinolinate, the anion of quinolinic acid, also known as 2,3-pyridinedicarboxylic acid.
Identifier: GO:0034213
Synonyms: quinolinate breakdown; quinolinate catabolism; quinolinate degradation
Parent terms: is a dicarboxylic acid catabolic process; is a quinolinate metabolic process; is a pyridine-containing compound catabolic process
Aspect: biological process
Evidence codes: IBA biological aspect of ancestor

Genes annotated directly (1):
- QPRT (quinolinate phosphoribosyltransferase): involved in, IBA
